HP_INCREASED_CSF_INTERFERON_ALPHA
Homo sapiens, MSigDB 2026.2.Hs, Human Phenotype Ontology

Increased CSF interferon alpha. Increased concentration of interferon alpha in the cerebrospinal fluid (CSF). [https://orcid.org/0000-0002-0736-9199]

Exact source: HP:0009709

Members (9):
- SAMHD1 (SAM and HD domain containing deoxynucleoside triphosphate triphosphohydrolase 1)
- ADAR (adenosine deaminase RNA specific)
- RNASEH2A (ribonuclease H2 subunit A)
- RNASEH2C (ribonuclease H2 subunit C)
- LSM11 (LSM11, U7 small nuclear RNA associated)
- RNASEH2B (ribonuclease H2 subunit B)
- RNU7-1 (RNA, U7 small nuclear 1)
- TREX1 (three prime repair exonuclease 1)
- IFIH1 (interferon induced with helicase C domain 1)
